Gene list: SLC25A3
Species: Homo sapiens
Database: Harmonizome dataset Pathway Commons Protein-Protein Interactions
Description: solute carrier family 25 (mitochondrial carrier; phosphate carrier), member 3. The protein encoded by this gene catalyzes the transport of phosphate into the mitochondrial matrix, either by proton cotransport or in exchange for hydroxyl ions. The protein contains three related segments arranged in tandem which are related to those found in other characterized members of the mitochondrial carrier family. Both the N-terminal and C-terminal regions of this protein protrude toward the cytosol. Multiple alternatively spliced transcript variants have been isolated. [provided by RefSeq, Jul 2008] (NCBI Entrez Gene Database, 5250)
Link: http://www.ncbi.nlm.nih.gov/gene/5250
Set type: interacting protein
Association: protein-protein associations from low-throughput or high-throughput protein-protein interaction data
Measurement: association by data aggregation

Genes (2130):
ARPC5, NUDT4, OSBPL8, CLPB, HSPBP1, TAF1, TFAM, LIN7A, MTFMT, CDH1, SRSF3, RCBTB1, SF3B5, CNOT9, DDX41, TNPO3, ABCF1, XRN2, SLC25A24, PLS3, CEPT1, NDUFV2, SPIN1, PNPT1, TNPO2,
RBMX, IGHG2, MICU2, CSNK2A2, SRSF4, AGO2, RBSN, NUSAP1, PPP1R9B, SERBP1, RTCB, PFKP, MCM6, MGST1, FAU, FMR1, RAB35, FAM162A, HNRNPH3, TSLIG3A, DDX54, LARS1, SRPX, FASTKD1, MRRF,
RPL23, EFNB1, RPL26, GYG1, LAS1L, YY1, MRPS23, MRPL22, SF3A2, MOB1B, PTOV1, RPS26, GPC4, NUP153, RPL34, HP1BP3, GPAT4, H3-4, PNO1, TOMM22, H1-2, PIGS, HIRIP3, PRDX1, RPS25,
WDR62, VDAC1, FIP1L1, CAB39, RPL6, PIKFYVE, HDGF, COX6C, NME1, SLC16A3, PIK3R3, AP2M1, BEND5, DDX28, ATP6AP2, MAG, GDI1, LRRC59, TOX4, PRPF4, SRSF9, RBM27, IRS4, UACA, SGPL1,
RPL23A, COPB1, TNS2, PRPF31, PKDREJ, RPL13, RBM14, SMARCC2, CSNK2A1, KBTBD6, CYP4Z2P, THOC2, DHX9, OXA1L, KRT7, CALCOCO2, MLLT11, MTPN, TUBA4B, QSOX2, ECH1, DNAJC7, PHLDB1, NCLN, DSG1,
HSPB1, IFIH1, RAB14, ELAVL1, VAV2, SPTLC1, ECSIT, EEF1A1, MRPS27, RBM10, DHX15, PXN, MRPS31, ANK2, DDX50, SLC39A7, FTSJ3, SLC16A1, LARP1, DNAJC9, POLR1G, HDAC2, MRPS5, GDI2, AP1B1,
XRCC5, ATXN10, RPUSD4, GUK1, EPHB4, SMAD2, FASN, PFN2, RBM39, RPL36, STK4, EIF2AK2, COX16, PGK1, MAT2A, XRCC6, MTDH, CERS1, TARDBP, TECR, BUD31, WDR5, AP3S1, TAB1, PYCR2,
GTF3C2, KRT85, SNRPC, RPS19, BSG, ZNF510, SLC25A19, SLC25A21, HSPA5, EIF3H, RPUSD3, MRPL27, ENO2, MRPS30, MYO1B, NOP9, CYB5R3, RBM22, LAD1, RAB21, GNB2, MEX3C, CALM1, GTF3C4, STK3,
ASB10, KLHL7, OAT, SARNP, SRSF10, CLTA, DPM1, RABL6, WRN, HSPA4, ATP5PF, GNB4, MALSU1, SARS2, RPL18, FBXL13, PPP1CB, PUF60, UCHL1, AGK, IGHM, ANXA1, RPA1, DTD1, CNP,
RFC5, SKP1, FASTKD2, WDR18, ENO3, MYL12A, FLNB, NDUFAF4, PSME3, STAT3, NDUFAF1, H3C2, RPL7L1, NPLOC4, RRBP1, H2BC7, CLTC, NSDHL, PDLIM7, ANXA4, SEPTIN9, AKAP8L, PCBP2, DDOST, THBS1,
DDX17, SMC4, TSR1, TWF2, HRNR, LMAN1, RPL27A, ALB, RPS14, TFB2M, GRSF1, BCL2L2-PABPN1, FLNC, SLC27A4, IQGAP2, MRPS9, SPOP, DICER1, RPL5, EPB41L5, VDAC3, SCAMP3, CYP51A1, RALB, TPM3,
CIP2A, SHMT2, HSD17B10, MRPL46, RCC1L, TFB1M, ACADVL, SEC24B, MYLK2, HNRNPL, SFMBT1, TGM1, MED17, SRSF1, SLC25A22, SRSF6, HNRNPA3, MRPL28, CPSF7, PLOD1, PUM3, PDCD6, HNRNPD, RCC2, VSNL1,
EIF3K, POLDIP3, PAWR, NOP14, SPG7, GALK1, PUSL1, BCAP31, RPL10, ERRFI1, CLN3, TFRC, PIK3R1, NOC3L, NEK9, CDC42EP1, H3-3A, M6PR, UTP14A, RPS5, RHOT2, DYNC1H1, AKAP1, HAT1, UBE2K,
SCP2, RPL27, MDN1, SERPINB13, MRPL43, MED20, DNAJA4, SCCPDH, CHTOP, CAPZA1, DAZAP1, ACACA, TSPAN8, FASTKD4, RNH1, PRKCSH, TRAFD1, SLIRP, MTIF2, GMPPA, ENOX2, ATAD3B, TMED10, CDK2AP1, NACA,
CCT5, MRM1, LANCL1, RPL21, EPRS1, ACAD9, ITPR3, LDHAL6A, API5, RAB11A, ETFA, NAP1L1, IQGAP3, POTEF, PPIA, AGO1, DGAT2L7P, HDAC1, ARHGAP1, EIF3I, WRNIP1, SEC24C, PABPC3, NPM1, RBM34,
EPHA2, USP9X, UPF1, TRRAP, FKBP8, UBE2S, ARHGAP8, RPLP1, RPS27, LMNA, CCDC86, SND1, PPP2CA, ANXA2, ATG3, SNRPD1, APMAP, CDCP1, STAT2, PDHB, PSMA1, MRPL12, TUBB8, IPO7, RAB33B,
KRTCAP2, MYH10, MAP4, NOP56, ECPAS, UCK2, RPL35A, TAOK2, SNRPG, EMD, RAB3C, DIMT1, CNTNAP2, PIK3CA, SKI, NIPSNAP1, KRT76, TUBA3E, TTI1, RPS9, WBP2, HPRT1, ACTA2, SCO2, TPI1,
CAV1, MDH1, RSL1D1, RRP1B, CHCHD1, NAT10, MRPL17, SERPINH1, CYTH1, FANCI, NDUFAF3, KHDRBS1, KLF5, RPN2, EPHX1, BPNT1, S100A9, RFC4, MRPL47, CHMP4B, ZC3HAV1, RPL29, MPRIP, TIMM50, NOC4L,
MRPL11, DHCR24, CUL2, BCKDHA, THEM6, RAC2, ATP5PO, KHSRP, RRAS, DGKA, PRDX6, RPS2, COPB2, KLHL12, NDUFA9, CDK4, HSPH1, RBM26, NUMA1, RAE1, SEPTIN2, RPL15, MCU, NUDT1, ATR,
MMUT, PWP2, PSMD2, KRT75, EIF3L, EEF1A2, AIMP2, PMPCB, MAIP1, MRPL48, LONP1, PTPN11, AHCY, CDIPT, TBL2, DNAJC13, ACTG1, RTCA, RPS23, SVIL, TCP1, TUBB, MYO5A, H3-5, KDM1A,
MYL6, S100A11, PRKDC, RPL22, DDX23, LYPLAL1, FUS, GFAP, RPL17, NDUFA8, HSPA4L, LMAN2, SEPTIN11, CEBPZ, UBE3C, KPNA6, FLNA, MRTO4, BOLA2, S100A14, RPS10, SMN2, KRT2, LETM1, PRPF8,
SKIL, FTO, CNN3, MMAB, NBR1, QPCT, MCF2L, TMOD3, HNRNPH1, PSMA7, PI4KA, CBS, MRPL21, ACBD5, NEK1, RBM3, PEX19, PAIP2, NFKB1, RDH11, CDC42, RPTN, SUPT5H, LSM7, TNK2,
CBL, ALDH9A1, ALDH1B1, STT3A, SLC25A11, CAT, RPL32, AGBL1, SMU1, IFI16, RHOT1, MARS1, CYP2C8, SP1, EIF4A3, RANBP1, PKP2, POLR2I, ATP1A3, ZFYVE9, VCP, NOMO1, PYCR3, GABARAPL1, PTPN1,
H2AZ2, HSP90AB1, THNSL1, SLC7A9, CTBP1, DNAJC11, SEPTIN7, GDPD1, MYO1E, PCBD1, MSR1, ANKFY1, MOGS, CTNNA1, COXFA4, IMP3, HNRNPDL, DBN1, PIP, HSP90AB2P, SHOC2, CAMK2D, MIF, GART, NXF1,
LZTR1, MCM4, DLST, H2BC12, RPL13A, LRRC15, GNAI1, WDFY3, AUH, UBL4A, LRRC4, TWNK, MRPL49, PLS1, ARF4, FBXO2, GEMIN4, KRT17, PMM1, ZC3HAV1L, NCOA5, HNRNPUL2, ST13, RPP38, MRPL32,
KRT4, ACADS, DNM2, COX4I1, MFN2, TMEM33, LTN1, KRT3, NIPSNAP2, TMC1, SERPINB4, CKM, HNRNPAB, INTS6, LGR4, ITGA11, SUMO2, BCAS2, SMARCA4, CAND1, GADD45GIP1, TEFM, NDUFB5, NCOA7, EEF1B2,
TMED4, DHX16, CCAR1, HADHB, BUD23, EHD4, DCD, RPSA, HADHA, B3GAT3, G6PD, HEXIM1, SYNJ2BP, MAP1A, TAGLN2, SRSF7, GYS1, ILF2, HSD17B12, SRP14, HECTD1, CAPZB, THRAP3, NUP214, ITGB4,
EIF2S3, PPP2R5C, GNL2, TPD52L2, TF, EXOC1, DNAJB6, MED14, RPS24, CHCHD3, SUGP2, THOC6, F7, PSMB2, MRPL50, ADAP1, SDHB, SF3A3, CDSN, PAFAH1B1, CTSD, TAF15, CCDC88C, HLA-A, ALDOA,
PLOD3, EIF3C, NEFM, PDZD8, EPB41L1, STXBP1, EED, KARS1, DPY30, ERP44, DSP, DARS1, COLGALT1, ETHE1, MAP1S, SET, MRPL30, IQCB1, RANBP9, MED29, AURKB, ALDOC, TONSL, ACP1, ATXN2L,
UBASH3B, TRIM41, ARL8B, ATP2A3, ATP6V0A2, MRPS11, RBBP7, HTATSF1, TMLHE, FOXK2, RPL19, HNRNPUL1, RAB1A, PDS5A, COPA, RPL3, MED26, HSPA8, ACOT8, FBXO6, IQSEC1, SMC2, DDX6, KAT2A, F8,
LDHA, GMDS, TXN, RALA, SLC25A10, TIMM10, RPL18A, MCM5, NSUN4, IQGAP1, RFT1, PSMC4, DNAJC10, PRPF6, RNPS1, TPD52, SMARCA1, CLCC1, MAPK1, UNC45A, NTPCR, RBM15, EIF3M, BYSL, EEF1G,
RPS12, ELOC, PUS1, RUVBL1, ATP5ME, ITGA6, FARS2, MRPL13, YWHAE, TTC39B, CALB1, ADRB2, ACADM, PARS2, PIK3R2, MED13, POLR2C, PPP6C, GPATCH4, C3, MOB1A, SMPD4, UBA5, RARS1, DDX56,
SLK, H1-10, HTRA1, PRKN, VDAC2, SLC1A3, UQCRC1, CCT3, LETM2, SREK1, EIF3B, UBD, SYNE1, RAB11FIP5, RPS15, P4HB, CPSF1, SPTBN4, CDK19, MPHOSPH10, RASSF5, SLC37A4, KRT78, KRT35, SLC25A4,
RANBP6, RAB13, GRB2, NOA1, MAP1B, ACSL5, KRR1, PMPCA, MYO3B, TLN1, MAP1LC3A, SACM1L, COX11, PSMD6, AASS, ZNF638, NQO2, NIF3L1, SRP72, SLC7A5, MRPS18C, FAR2, STIP1, INTS5, LEMD3,
MRPS10, NAP1L4, GANAB, SEC24A, PCCB, DDAH1, MOV10, CNN2, SEC16A, ACTN1, MTPAP, MYCBP2, FARSB, CCT6A, CFL1, LYAR, POF1B, ATP6V1B1, MBD3, HNRNPCL1, SPTLC2, PTK2B, YWHAQ, S100A7, MRPL41,
LSM2, OMA1, HSP90B1, H2AC19, SUGT1, ATG7, MYBBP1A, DHX8, CANX, RAB15, MRPS16, ZCCHC3, FSCN1, KMT5C, WDR36, TUBB6, CBR3, SFN, MRPS17, MCCC2, GATAD2A, RPL37A, RPL4, PSMC2, PTGES3,
NUCLEOLIN, TTC1, IGKV1-5, DLAT, U2SURP, OTOP2, PDCD1, COPG2, FOXK1, CSDE1, LLGL1, ERLIN2, CPLX1, U2AF2, PSMA4, PDIA3, DRC4, MYO18A, SYNGR1, UBE3B, SH3BGRL2, U2AF1, DDX18, PPA1, GNL3,
EMG1, QDPR, EIF4B, NOM1, TNFRSF1B, DHX33, NRF1, TMEM205, EEF1A1P5, LAMP1, ALDH1L2, EXOSC1, NUP98, GAR1, ARF5, VMA21, ECI1, RAD23B, KPNB1, TNRC6B, TNRC6A, ERBB2, GIGYF1, ARF3, CSTB,
ATP1B3, HNRNPA0, CD9, DOK7, EIF4H, ARF1, CSE1L, DIS3, HELLS, INTS13, NCAPD3, DTYMK, MMS19, SF3B2, FDFT1, AP1G1, IGF2BP1, PABPC1, MRPL1, HTR7, CYTH2, SIK3, TNXB, KPNA1, SEC61B,
LLGL2, CCT2, NCAPG, ARPC2, CAPNS1, ERAL1, VTN, PSMB1, KRT82, MRPL18, MTRES1, GSN, CPT1A, SHC1, SQOR, STXBP5, MMS22L, DNAJA3, YARS2, PSMA6, HACD3, SMARCE1, XPO5, HSPA9, MSH2,
POTEE, PEF1, TOMM20, GTF3C1, TNKS, IPO4, RPS18, MYCBP, STT3B, RPL26L1, C1orf116, EPB41L2, EEF1D, TRMT10C, OFD1, NDUFB8, POTEI, NAA38, MTX2, KRT33B, BAX, WDR45B, ALDH3A2, NDUFS8, KRT10,
YES1, TUBA1C, CLN6, ZNG1F, MRPL3, H1-6, UQCRFS1, PRMT5, IGF2BP2, H2AC4, BCAR1, TMEM160, SEC22B, SLTM, IGHG1, RPL10L, TIMMDC1, TRAP1, MGME1, FLAD1, RCN2, DDRGK1, POLDIP2, ADGRF5, EIF3F,
CDC37, CTBP2, GPC6, GNB1, H4C6, UTP3, AHCTF1, PEBP1, VAMP3, CALML5, PRMT1, NDUFS3, FANCD2, SNX5, UBC, TMEM109, TIMM23, H1-0, YTHDF3, PSPC1, KRT6C, CAVIN1, HNRNPC, DOCK9, COL17A1,
SLC2A1, ZC3H11A, EPDR1, VAC14, FLG2, OCIAD2, CKB, HSPD1, DCAF7, BZW2, MED4, AP2A2, ANP32B, GAPDH, RDX, PNKD, EIF2B3, KRT18, GLUD1, CTTN, ISYNA1, SAR1A, STK38, MYC, MED13L,
PCP4, MX1, TNPO1, RNMT, RPL28, RPS10P5, SAFB2, MRPS15, CALR, LBR, HNRNPA1, MRPS35, BUB3, XPO1, RPL24, MON2, WDR77, HBA2, HNRNPR, GLA, SYN2, SMURF1, GSTM3, MAD2L1, KYAT3,
HSP90AA2P, PLLP, CCT7, SV2A, H2BC9, EIF5A2, MRPS2, PSMC6, RPS20, MED15, SCD, RFC2, DNM1, PRPF3, TUBA1A, STUB1, RPS4X, NOC2L, ANP32A, S100A16, DOCK7, TUBB2B, ANXA6, TNFRSF1A, TSLIG3B,
PSMB3, RPN1, LRRFIP2, NGRN, SPTAN1, AGPS, STRAP, ABLIM1, ZC3H15, SUB1, ATG16L1, NSUN2, NOP2, PGRMC1, PGAM5, DDX47, COX14, PFN1, SMC3, STAU1, HARS2, DAD1, GTF3C6, RIPK3, FHL2,
CD59, DNAJB12, MRPL37, SLC25A13, TM9SF4, YTHDF2, ACTBL2, SLC3A2, PGAM2, NOLC1, ACOT9, HSPA7, TMED9, AIP, SNRNP200, CCT4, ATG4B, RBBP6, LGALS4, PFKL, ACSL3, LGALS7B, POFUT2, MRPS7, LMO7,
KPNA2, DRG1, ESF1, SF3B4, MRPL20, TRIP13, ERC2, NOP58, TRA2A, PTK2, DYNC1LI2, PTRH2, ENO1, ME2, UQCRC2, ATAD3A, SYNPO, SUN2, RHEB, MLF2, KRT13, PCBP1, KRT27, EIF3G, PTGES2,
MRPL24, MARCKSL1, MRPS34, DPYSL2, RBFA, VIM, AHNAK, DYNLL1, ABCB7, CTSA, DDX39B, WDR11, EPPK1, MTHFD1L, AMPD1, TUBA3C, HLTF, SPECC1, MTA1, DDX39A, SF3B3, PPAN, BMS1, PRPH, FH,
PTCD1, PKP1, QPCTL, ACTC1, ATP5F1C, XPO7, STAT1, USP10, ARCN1, SNRPD3, HLA-B, AUP1, EXOSC5, FAM186B, WDR1, HDHD5, RPL30, HLA-H, GSTM1, MRPL4, SMARCC1, RAB5B, PWP1, DENND3, EIF4A1,
XPOT, PRDX5, VPS51, KRAS, EEF1E1, TRMT6, SEC23A, ATP5F1B, DHX57, JUP, PSMA2, COX15, APOBEC3B, ZC3H4, TSR2, HIGD1A, SPATA24, EIF6, ABHD12, KPNA5, TMEM223, PPP3R1, PSMC5, SNW1, SACK1G,
DDB1, LAGE3, RBMXL2, NOS2, RPS3A, PNPLA6, RPL7A, BAG2, CHP1, G3BP2, FYCO1, ZNF326, PEA15, ACLY, NARS1, RRP12, CPSF2, CSTF2, GRWD1, GM2A, DOK1, COPS5, TBCD, LDHB, RAB39A,
KRT71, NONO, DSG4, E2F3, ATP5MG, TMED2, PSMB6, ATP2A2, TCF7L2, POLD1, MED16, PRKAA1, GPI, CALU, SRSF2, TRIM28, INTS15, SAMHD1, PCLO, EIF4G1, NDUFS2, PRKCZ, DPF2, ACTB, SLC1A5,
DDX27, NEDD4, PGD, CRKL, MRPL44, ABLIM3, ALDH2, CFL2, STBD1, MED8, MAVS, AARS2, KRT80, MRPL55, SYNCRIP, NUP93, TUBA1B, MRPS26, CAD, ATP2B4, ASF1B, DDX20, CCDC85C, NEXN, EIF2B4,
GNPAT, BAG4, ARPC3, NELFE, SVOPL, KRT6B, TEX10, SF3A1, RPL8, ACTN4, CSTA, DBT, FXR1, CTCF, DARS2, NOP53, GCDH, POTEJ, TRIM23, DDX46, ATP5F1D, IARS1, S100A8, SRPK1, CLNS1A,
MAGED2, TARBP2, B3GNT1, YAE1, RAB4A, CIRBP, LUC7L2, EXOSC4, NOTCH3, LTV1, SNRPB2, CLASP1, TPR, S100A6, EFTUD2, CORO1C, PYGL, FLCN, PIK3CB, DYRK2, ARL8A, CTPS1, GPD2, MED9, SFXN1,
SURF1, PABPC4, DDX21, FGFBP1, PSMA3, SLC5A3, SSBP1, PABPN1, STRBP, TTBK2, PHB1, AZGP1, CPSF6, LARP4, CCDC9, TJP1, TOP1, MRPS25, LIMA1, ATP1A1, RBM19, SMARCA5, SFXN4, RPL38, POLRMT,
SFXN2, AIMP1, POP1, AGL, EIF2S1, CEP290, CSTF1, RAB3GAP2, HAX1, TRIM29, TRUB2, DHRS7B, ATP1A2, SNAPIN, TUBA4A, ERBIN, PGAM1, MARCKS, SNRNP27, SSRP1, SDHA, ENGASE, MCM3, CYTH3, KIF2A,
TMPO, TBC1D2B, SUCLA2, TBC1D15, L3MBTL3, HNRNPH2, ACOX1, NOP16, INTS3, MRPL9, CMSS1, CLPTM1, ATP5MF, KRT24, UBE2C, MRPS6, DNAJA2, PPP1R10, TMEM65, MRPS18B, GTPBP10, RPLP2, ARF6, RIN1, TUBB4B,
DHX30, GMFB, ITGB1, SRP9, AIFM1, VAPA, LEMD2, CCNC, MED25, COA1, RO60, PPP2R1B, H2AC7, ADD1, COMT, NUDT16L1, POLR2E, POLR2A, MED24, CIZ1, RPL31, TUBA8, KRT31, ISCA1, PRPF19,
MRPS21, ARFGEF1, LRPPRC, H2BC21, YWHAG, CAPRIN1, DNAJB2, SLC27A2, EIF3E, AP2B1, RHBDD2, RPS3, EIF3A, HNRNPA2B1, HM13, RPS11, TUBB1, DHX36, HACL2, MED12, UBB, POLR2H, HNRNPF, PPP2R2C, GCN1,
PPP6R3, FAM120A, ATP6AP1, G3BP1, ATP5MK, RPL35, GTF3C5, CSTF3, ACAT1, BZW1, TRADD, YBX3, MTHFD1, COX5A, KRT14, ANKAR, RAB7A, UBE2N, TRIM21, SMARCB1, HSD17B4, CLTCL1, RPS15A, RECQL, UGDH,
YME1L1, TNFAIP2, C1QBP, MSH6, SNRPF, MYO1A, DDX24, RTN4, KCTD12, SEC23B, MTA2, ALDH18A1, RBM28, SMAD3, SMAD4, RAB10, PTPN9, RAI14, CHD4, RDH13, SDAD1, EXOC4, PLP2, POM121, PRKAG1,
RUVBL2, NSF, RPL11, CBLB, PPT1, ACSL1, PDXK, RBM15B, SRSF5, PGRMC2, RPF2, SPTBN1, CKAP5, MTCH1, ACSL4, SCFD1, EEF2, EZR, LGALS3BP, LSM3, JAK1, SIRT1, RPS7, PSMB5, TARS2,
FBL, OPA1, TOMM70, VTA1, TPM2, NSMAF, GABARAP, CHMP2A, FUBP1, MRPS14, NDUFA13, AGPAT5, PHGDH, TUT4, PGAP1, DOCK8, POLR1C, LGALS3, PSMC3, MRPL39, PPP1CA, ESYT1, NUDT3, PKP3, MTHFD2,
RARS2, CARM1, BIN1, TUBB3, POLG, SERPINB3, CLPX, RPS13, CHCHD6, SLC25A33, CYFIP1, SART1, UTP23, PPP2R2B, KRT16, GOLGA2, RPS17, PLK1, DNAJA1, DST, PTCD3, RACK1, MICU1, RPS8, IMPA1,
CDC5L, MATR3, NME4, ATP5PB, UBE2V1, ZNF787, AAMP, DIAPH1, HSPA6, OXCT1, SNRPB, SNRNP70, MTG1, DLD, PLEK2, GTF3C3, TRIM25, MARK2, STARD10, KRT77, YTHDC2, FUBP3, NDUFC2, ERAP1, RRS1,
DAP3, PPP2CB, PITPNB, PURA, TFG, ALG1, TRMT112, GABARAPL2, FXR2, TUFM, PRKCI, RPS4Y1, C8orf33, PCMT1, ZBED4, AP2A1, YWHAZ, SFPQ, SNRPA, YLPM1, RRP1, ARL1, PSMD3, PLEC, HYOU1,
HNRNPU, MRPL51, DAPK3, MRPL15, HSP90AA1, REPS1, BCLAF1, MCM7, SLC25A18, CCDC124, NOMO3, GTPBP2, LUZP1, CAVIN3, SOS1, H2BC13, PTBP1, NKRF, FNIP1, IRGQ, MPP2, ADD3, RAD23A, CGGBP1, GUCY2F,
DDX1, HNRNPK, SMC1A, EXOSC9, ZMPSTE24, SUPT16H, MRPL54, PHF5A, HDAC5, FAF2, MRPL16, PAK1IP1, MCAT, ZNF148, AFG3L2, TMEM70, VAV3, GVINP1, RBM42, ACTR2, MRPS28, LPCAT1, SEC61A1, DHCR7, CBX5,
NDUFS7, LGMN, NUP88, SRPRA, KRT6A, SLC25A1, RFC3, RPL12, RAB6A, MRPL40, KDELR2, PRKAR2A, ALYREF, SPECC1L, NIP7, KLHDC2, PKN2, HPSE, VARS2, SSB, TPM1, PRRC2C, CLINT1, ATP6V0A1, PARP1,
DYNC1I2, PRDX4, ARPC1A, RAB2A, TUBB4A, PTPA, KRT8, SMIM20, PLCD3, TMX1, USP7, RPL10A, RPS29, EIF3D, GTF2I, SNRPA1, GARS1, MED23, GLDC, H1-4, GEMIN5, CORO1B, MRPL2, VSIG8, DYNC1LI1,
NUDT21, DSTN, TGM3, TIMM13, ZCCHC8, PPP2R1A, RNF149, INTS14, RAB1B, DNAJB11, CSNK1D, RBM4B, EXOSC3, CDK1, HK1, SRSF11, RAN, MYH14, MRPS12, KIF5B, ELOB, NAA15, UBA52, RPL7, PELP1,
MRPL19, USP39, SLC25A5, OTUD4, POLR1A, GRPEL1, KEAP1, CLPP, ARPC4, HSDL2, LMBR1, COA6, CPT2, CBR1, PPP3CB, PCYOX1, PRDX2, TMEM126A, EPCAM, MRPL10, EXOSC10, MRM3, PCID2, MRPL58, EXOSC6,
C19orf53, DDX3X, RTRAF, SSR3, POLR2B, CRISPLD2, MYO5C, H1-5, ERH, IPO8, MAP7D1, HEATR1, PPIL4, NUP188, MRPS24, AKT1, KRT9, CCT8, TBC1D4, RBM12B, RACGAP1, TP53, TIMM21, SNRPE, MTAP,
SMURF2, GSTP1, GTPBP4, BRIX1, NDUFS1, FAR1, DKC1, TMEM161A, DNAJB1, PRH2, PACS1, PDK3, ALPI, PDHX, PPP2R5E, PCP4L1, GID8, RPS16, EXOSC2, SSR4, COX17, ZFR, COA3, H3C15, PCNA,
NUP205, MED27, SLC4A5, ASF1A, SNU13, STOML2, PRPF38B, PFDN2, LOX, PSIP1, GMPS, NCBP1, KRT5, DNAJB8, EGFR, ARFGEF2, SMYD3, RAB5C, PDCD6IP, TIA1, ATP6V1G2, YBX1, SDF2L1, KCNH2, SRRM2,
PAICS, SART3, PRDX3, UFL1, RPS28, MCM2, LAMA5, GNB3, TRIM45, SNRPD2, DSC2, VAT1, AGO4, SOX15, PDIA6, MDH2, SSR1, SLC25A12, SPAG5, MRPS22, EIF5B, ASPH, MTREX, AKAP8, IRAK1,
SF3B1, VAMP2, MAGT1, GTPBP1, PPP1CC, STMN1, YWHAB, CCDC47, TRMT61A, PELO, CKMT1A, ATG4A, RPL36A, HDLBP, CLIC1, BASP1, PRPF39, ZFP91, TUBB2A, S100A10, IMPDH2, ATP5F1A, SDF4, LPCAT2, FLII,
CMC1, HSPA1L, RBBP4, VAPB, HLA-C, SERPINB2, EBNA1BP2, HNRNPM, RPS6, IPO5, NDUFV3, ACTG2, ESYT2, SAFB, SCIN, CHLSN, NUP210, PHB2, IPO9, MAPRE1, AAK1, DUSP23, SRP68, MRPS18A, POLD3,
SUPV3L1, ANGPT2, TMEM177, NDUFA5, CRYBG1, MTX1, PSMA5, SRP54, NLRX1, H1-1, PKM, IMMT, PRORP, CELF1, DDX5, CBX3, IGF2BP3, PES1, WWP2, QARS, HSPA1B, PPP1R12A, RASSF1, CTNNB1, DHRS7,
GEMIN2, MYH9, TIAL1, SQSTM1, RFC1, OSGEP, ZBTB1, ZNF300, GRB10, BCAR3, LSM6, RAB8A, CC2D1A, MICOS13, MYO6, CDK2, CUL3, UBE2L3, MED1, ILF3, TMOD2, S100A2, C18orf32, ARG1, WDR6,
AGO3, PSMB7, RB1, COQ8A, ATP5PD, INTS10, MRPL14, HUWE1, CTNND1, NDUFV1, TCERG1, CKAP4, TOR1AIP1, USP19, UNC80, KRT1, WBP4, MAGED1, METTL17, PLRG1, ADRM1, DUT, FNTA, RPL14, CYB5B,
KNDC1, AHSA1, PTS, EWSR1, EHHADH, MYO1C, DLX4, GPRC5A, ACTR3, TM9SF2, HSPE1, RANBP2, SRRT, TENM3, EHD1, LRRC47, RPLP0, AP2S1, FAM91A1, EIF5A, DNAAF4, CCM2L, MFAP4, RBM17, SLC25A6,
SRPRB, PPP3CA, ANXA7, GPAM, RPS27L
